# SMG1 (SMG1 nonsense mediated mRNA decay associated PI3K related kinase)

Organism: Homo sapiens
Source: KEA3, PhosD.All library
Content: substrates predicted by PhosD

Predicted substrates (6):
RUNX2, STAT6, TP53, TP63, TP73, UPF1
